Regulatory T (Treg) cell, Undefined, Nasopharyngeal carcinoma
Homo sapiens, CellMarker 2.0

Papers: Radiation-enhanced expression of CCL22 in nasopharyngeal carcinoma is associated with CCR4 + CD8 T cell recruitment. International journal of radiation oncology, biology, physics 2020 (PMID 32428547)
Tissue: Undefined
Condition: Nasopharyngeal carcinoma

Marker genes (1):
- FOXP3 (forkhead box P3): experiment (PMID 32428547)
